RP23-145J9.2
Mus musculus, miEAA, NPInter mature

microRNAs (17):
- mmu-miR-185-5p
- mmu-miR-24-3p
- mmu-miR-295-3p
- mmu-miR-302c-3p
- mmu-miR-3473a
- mmu-miR-423-3p
- mmu-miR-452-3p
- mmu-miR-5124b
- mmu-miR-6361
- mmu-miR-6369
- mmu-miR-6410
- mmu-miR-6413
- mmu-miR-6921-5p
- mmu-miR-7239-3p
- mmu-miR-760-3p
- mmu-miR-882
- mmu-miR-93-5p
